# bradykinin receptor activity

Organism: Bos taurus
Source: Gene Ontology annotations
Aspect: molecular function
Evidence codes: IBA biological aspect of ancestor; IEA electronic annotation

Combining with bradykinin to initiate a change in cell activity.

Genes annotated directly (1):
- BDKRB2 (bradykinin receptor B2): enables, IEA; IBA

Identifier: GO:0004947
Parent terms: is a G protein-coupled peptide receptor activity
